Organism: Drosophila melanogaster
Source: FlyBase gene groups

S26 serine endopeptidases (S26P) (3):
- CG11110 (uncharacterized protein)
- CG9240 (uncharacterized protein)
- twr (twisted bristles roughened eye)

Atp-dependent serine endopeptidases (S14-16P) (2):
ClpP, Lon

Serine-type otu deubiquitinases (OTU-DUB-S) (2):
- CG3251 (uncharacterized protein)
- otu (ovarian tumor)

S1c serine peptidases (S1CP) (2):
CG3589, HtrA2

Rhomboid proteases (RHOM) (6):
rho, rho-4, rho-6, rho-7, ru, stet

S9 serine peptidases (S9P) (7):
Dpp10, CG3744, ome, CG11034, CG2528, CG17684, CG5355

S1a serine proteases (S1AP) (190):
alphaTry, betaTry, CG10041, CG10232, CG10405, CG10469, CG10472, CG10477, CG10587, CG10663, CG10764, CG11037, CG11192, CG11313, CG11529, CG11664, CG11668, CG11670, CG11836, CG11841, CG11842, CG11843, CG11911, CG11912, CG12133,
CG12256, CG12951, CG1299, CG1304, CG13430, CG13744, CG14227, CG14642, CG14760, CG14780, CG14892, CG16710, CG16749, CG16998, CG17234, CG17239, CG17404, CG17475, CG17477, CG17571, CG1773, CG18179, CG18180, CG18636, CG18735,
CG18754, CG30002, CG30025, CG30031, CG30082, CG30083, CG30087, CG30088, CG30091, CG30098, CG30187, CG30283, CG30286, CG30287, CG30288, CG30289, CG30371, CG30375, CG30414, CG31219, CG31220, CG31265, CG31269, CG31681, CG31954,
CG32260, CG32269, CG32270, CG32271, CG32277, CG32374, CG32376, CG32523, CG32755, CG32808, CG33159, CG33160, CG33226, CG33458, CG33459, CG33461, CG33462, CG3355, CG34290, CG34409, CG34458, CG3650, CG3700, CG3795, CG3916,
CG4053, CG43110, CG43335, CG43336, CG43742, CG4613, CG4815, CG4914, CG4927, CG5246, CG5255, CG5909, CG6041, CG6048, CG6462, CG6592, CG6865, CG7142, CG7432, CG7542, CG7829, CG8170, CG8172, CG8299, CG8329,
CG8870, CG8952, CG9294, CG9372, CG9631, CG9649, CG9676, CG9733, CG9737, Corin, deltaTry, ea, epsilonTry, Erasp, etaTry, flz, gammaTry, gd, grass, Hayan, iotaTry, Jon25Bi, Jon25Bii, Jon25Biii, Jon44E,
Jon65Ai, Jon65Aii, Jon65Aiii, Jon65Aiv, Jon66Ci, Jon66Cii, Jon74E, Jon99Ci, Jon99Cii, Jon99Ciii, Jon99Fi, Jon99Fii, l(2)k05911, lambdaTry, modSP, MP1, ndl, Np, Phae1, Phae2, psh, Sb, Sems, Send1, Send2,
Ser12, Ser6, Ser7, Ser8, snk, Sp212, Sp7, SPE, spirit, teq, thetaTry, tpr, Try29F, yip7, zetaTry

S81 serine isopeptidases (S81P) (2):
- CG14823 (uncharacterized protein)
- CG6435 (uncharacterized protein)

S8 serine peptidases (S8P) (5):
- Fur2 (Furin 2)
- S1P (Site-1 protease)
- Fur1 (Furin 1)
- TppII (Tripeptidyl-peptidase II)
- amon (amontillado)

S51 serine dipeptidases (S51P) (1):
CG2200

S10 serine carboxypeptidases (S10P) (5):
- CG31821 (uncharacterized protein)
- CG31823 (uncharacterized protein)
- CG32483 (uncharacterized protein)
- CG4572 (uncharacterized protein)
- hiro (highroad)

S28 serine exopeptidases (S28P) (6):
- CG11626 (uncharacterized protein)
- CG18493 (uncharacterized protein)
- CG2493 (uncharacterized protein)
- CG3734 (uncharacterized protein)
- CG3739 (uncharacterized protein)
- CG9953 (uncharacterized protein)

Gene group: Serine peptidases (SPEPT)
Identifier: FBgg0001401
Parent terms: subgroup of Peptidases (PEPT)
Child terms with annotated genes: S26 serine endopeptidases (S26P) (3); Atp-dependent serine endopeptidases (S14-16P) (2); Serine-type otu deubiquitinases (OTU-DUB-S) (2); S1c serine peptidases (S1CP) (2); Rhomboid proteases (RHOM) (6); S9 serine peptidases (S9P) (7); S1a serine proteases (S1AP) (190); S81 serine isopeptidases (S81P) (2); S8 serine peptidases (S8P) (5); S51 serine dipeptidases (S51P) (1); S10 serine carboxypeptidases (S10P) (5); S28 serine exopeptidases (S28P) (6)
